Organism: Homo sapiens
Source: DGIdb

Targets (10):
- KDM4E (lysine demethylase 4E): DTC
- CYP2C9 (cytochrome P450 family 2 subfamily C member 9): DTC
- CYP2C19 (cytochrome P450 family 2 subfamily C member 19): DTC
- POLK (DNA polymerase kappa): DTC
- TP53 (tumor protein p53): DTC
- HSD17B10 (hydroxysteroid 17-beta dehydrogenase 10): DTC
- ALOX15B (arachidonate 15-lipoxygenase type B): DTC
- HPGD (15-hydroxyprostaglandin dehydrogenase): DTC
- RECQL (RecQ like helicase): DTC
- MAPT (microtubule associated protein tau): DTC

Compound: 2',3'-DIHYDROXYFLAVONE
